# MDA-MB-453

Organism: Homo sapiens
Source: Harmonizome dataset Klijn et al., Nat. Biotechnol., 2015 Cell Line Gene CNV Profiles
Set type: cell line
Association: gene-cell line associations by copy number variation of gene across cell lines
Measurement: copy number variation by microarray

High copy number (1639):
MTCP1, CMC4, TMLHE-AS1, CLIC2, RAB39B, FUNDC2, AXIN2, SMIM9, F8A1, F8A3, H2AB1, BRCC3, VBP1, MIR1184-1, MIR1184-2, F8A2, MIR1184-3, F8, H2AB3, H2AB2, TUSC1, LOC440461, MPP1, LINC00674, FLJ43681,
LOC100505909, METRNL, ABCA9, ABCA8, MIR181A1HG, MIR181B1, MIR181A1, NUP85, ATP5PD, KCTD2, MRPL58, SLC16A5, LOC100287042, MIF4GD, SLC25A19, ARMC7, MRPS7, NT5C, GGA3, USH1G, CDR2L, OTOP3, OTOP2, HID1, FADS6,
SLC38A12, GRIN2C, FDXR, QTGAL, CEP112, OR2W5, ZDHHC19, NLRP3, MUC4, NR5A2, TM4SF19, TM4SF19-DYNLT2B, DYNLT2B, LINC00862, ZNF281, OR2B11, KCNT2, MIR635, WIPI1, PRTG, FAM20A, RGS18, JPT1, LUZP2, RPS7P5,
SUMO2, CD300LD-AS1, CD300C, CD300LB, CD300E, CD300LD, CD300LF, RAB37, NAT9, MIR3615, NHERF1, GPRC5C, MIR4735, UBXN7, ACBD3, SLC51A, PCYT1A, GCSAML-AS1, OR2C3, LINC00885, ZBTB41, ASPM, MIR634, ARSG, TGFB2-AS1,
RRP15, TGFB2, TNK2-AS1, LINC01341, TNK2, SCCPDH, KIF28P, SMCO1, LYPLAL1, PTPRC, PYGO1, PRKAR1A, LYPLAL1-AS1, CFH, CFHR3, CFHR1, CD300A, CACNG4, RNF168, OR2T4, CACNG1, CFHR5, F13B, CACNG5, OR14C36,
ACTN2, SDHAP1, DDX59, KIF14, LINC01139, SMYD2, C4BPB, OR2M7, TFRC, MAP1LC3C, TEX28, OPN1MW, OPN1MW2, MAP2K6, LOC100507002, SLC16A6, SNORD104, SNORA50C, TEX2, FAM3A, G6PD, IKBKG, FAM223A, CTAG1A, EDARADD,
AMZ2, GAB3, DKC1, SNORA36A, MIR664B, SNORA56, CTAG2, CFHR2, CTAG1B, FAM223B, OR2M3, WDR53, FBXO45, ERO1B, TKTL1, LIN9, MIXL1, GTSE1, NTPCR, PRKCA, CNST, OPN1LW, GTSE1-DT, C4BPA, PAK6-AS1,
ATP6V1G3, NRROS, WDR64, CR1L, CR1, TRMU, GLRX2, RO60, UCHL5, MUC20, RGS7, CR2, LINC00229, MCHR1, EXO1, TTC38, OR2M4, CRB1, CD55, OR2T33, OR2T12, PITPNC1, CD46, LGALS8-AS1, SNORA70,
GDI1, EMD, DNASE1L1, FAM50A, FLNA, ATP6AP1, RPL10, TAFAZZIN, PLXNA3, CHML, OPN3, UBL4A, LAGE3, SLC10A3, KMO, SPATA17, LHX9, CCNQP1, CFHR4, MIR548D2, MIR548AA2, C17orf58, RGS2, COX11, PSMD12,
MAP3K21, PCNX2, CDC73, HELZ, RGS1, BPTF, LINC00210, FH, DUSP10, C1orf53, EWSR1, RHBDD3, NEDD4, LOC255654, CEP19, HMGXB4, NEK7, MRGPRX4, GAS2L1, MRGPRX3, TOM1, SAA3P, SAAL1, WNT7B, HPS5,
MIR3159, GTF2H1, TP53BP2, POLG2, MIR5047, DDX5, MIR3064, MIR1278, GNA13, LDHA, B3GALT2, UEVLD, MELTF, LDHAL6A, MIR3916, AMZ2P1, TSG101, RGS13, MIR4426, LRRC37A3, LDHC, INPP5E, NOL11, MELTF-AS1, SAA2,
SAA2-SAA4, SAA1, LOC441124, SNORA38B, MIR4671, LOC100287497, TMEM86A, SAA4, LOC494141, LOC730668, SPTY2D1, SEC16A, MISFA, PAK2, SENP5, NCBP2, NCBP2AS2, EMID1, RNU6-42P, SPATA45, FLVCR1-DT, FLVCR1, TATDN3, PIGX, PIGZ,
MIR3909, TMLHE, STXBP4, MIR602, EHMT1, LOC651337, PECAM1, CEP95, ABCA6, TFB2M, MIR4315-2, PLEKHM1P1, ARHGAP27P1, MIR3123, TBCD, ABCA10, MIR4524B, MIR4524A, ADGRB3, USH2A, DENND1B, GPATCH2, KPNA2, ZNF750, VN1R5,
SERHL, LMBRD1, TTLL8, LOC100133077, LCN10, SNORA17A, TARBP1, SNHG7, SNORA17B, LCN6, AJM1, RABL6, MIR4292, APOH, MIR4479, PHPT1, EDF1, MAMDC4, TRAF2, COA6, FBXW5, C8G, ANAPC2, CCDC183-AS1, LCN12,
LCNL1, CLIC3, PTGDS, PAXX, LRRC26, TMEM210, MIR3621, CCDC183, LOC100128593, LCN8, LCN15, TMEM141, MRTFA, NSMF, PNPLA7, DPH7, ZMYND19, ARRDC1-AS1, ARRDC1, PRR5, MRPL41, SLC35F3, RGS21, C9orf163, NOTCH1,
ENTPD8, MIR4673, NOXA1, ABCA5, DIPK1B, MIR4674, SMURF2, HMOX1, ABCA2, BRIP1, FN3K, FN3KRP, GRIN1, NDOR1, RNF208, RNF224, CYSRT1, LOC100130547, SLC34A3, TMEM203, LINC02908, FUT7, NPDC1, TPRN, SSNA1,
TUBB4B, RNF146, ERN1, IL17REL, ENTPD2, METTL2A, EXD3, CACNA1B, PFKFB2, EFCAB3, NFAM1, CIMIP2A, STPG3-AS1, STPG3, NELFB, TOR4A, NRARP, RSPO3, SAPCD2, MAN1B1, MAN1B1-DT, DPP7, UAP1L1, EQTN, DISP1,
REXO6P, ONECUT1, CCDC81, VPS13C, MIR4525, C2CD4A, RASL10A, TUBBP5, RRP7A, MLC1, SLC25A51P1, TTC28, PIWIL3, DLG1, ALDH1B1, TEK, MIR422A, FAM157B, TOP1P2, DRICH1, LINC01451, CNTN5, GOLGA2P11, C2CD4B, LOC100506530,
AGPAT2, MIR4300, IGLL1, CCNA1, EGFL7, MIR126, COL19A1, CRHR1, MOB3B, RPL38, MGC16275, TTYH2, RNU6-71P, SPART, KIF18A, MIR610, CCDC40, MIR1268B, GAA, EIF4A3, NOVA1, SPPL2C, LINC00469, MECP2, SPART-AS1,
DIO3OS, GPR142, MIR1247, DIO3, LOC100134391, PAK6, TBC1D16, KIF19, GPR137B, LOC400620, MIR4307, BTBD17, SYNE3, FRY-AS1, MAB21L1, DNAI2, EYS, CELSR1, LINC00445, BMS1P20, PKDREJ, SMYD3, SLC5A12, ANO3, FSCB,
MUC15, RYR2, PLXNA2, RGS9, GUCY1B2, CNTN2, C13orf42, OBSCN, CSRP1, LRFN5, PCDH17, MIR5089, SRP68, H3-4, TRIM11, MIR29C, TRIM17, MIR29B2, VPREB1, NFASC, EXOC7, GALR2, ZACN, TMEM81, CDC27,
TMEM94, RNF157-AS1, FOXJ1, IBA57, MIR1231, PRR20A, PRR20B, PRR20C, PRR20D, PRR20E, GUK1, GJC2, CASKIN2, TSEN54, NAV1, LRRN2, TFDP3, LLGL2, IPO9, GRB2, GPC3, MIR3618, MIR1306, KIF26A, RPS10P7,
TANGO2, MIR185, MYL4, RPRML, ASPG, UTP25, MIR3678, RHOU, TSHR, MIR203A, MIR203B, RNF157, SCN4A, SHISA4, RNF187, SEPTIN5, GP1BB, SEPT5-GP1BB, ICAM2, PRR29, PHLDA3, MIR3620, INTS6L, C1orf35, MRPL55,
ARF1, USP26, SAGE1, MMGT1, SLC9A6, CCDC160, GPC4, MIR18B, MIR92A2, MIR106A, MIR363, MIR20B, MIR19B2, TNNI1, MED24, RBBP5, LOC148696, KIF21B, LMOD1, MCF2, UNC13C, LOC100506321, MAX, LOC100506571, H2BC26,
H2AC25, MIR4666A, FRMD7, RAP2C, MBNL3, GALNT2, STK26, MIR505, CXorf66, ATP11C, DUSP5P1, MIR891A, MIR890, MIR891B, MIR888, MIR892A, MIR892B, AANAT, RHBDF2, DGCR8, HS6ST2-AS1, FMR1NB, BTG2-DT, UBE2O, OPTC,
SPHK1, BTG2, F9, ZNF280D, LAD1, SRD5A1P1, SPANXN1, PRELP, MOSPD1, TNNT2, SERTAD4-AS1, PABIR2, PABIR3, CT45A5, CT45A3, CT45A6, MIR504, FGF13, SERTAD4, FHL1, MAP7D3, FGF13-AS1, CSF3, CXorf51B, CXorf51A,
PKP1, PIK3C2B, WNT3A, PSMD3, LOC100505620, RNA5S9, RNA5S8, RNA5S4, RNA5S7, RNA5S6, RNA5S1, RNA5S3, RNA5S2, RNA5S5, RNA5S11, RNA5S10, RNA5S13, RNA5S12, RNA5S15, RNA5S14, RNA5S17, RNA5S16, RASSF5, LOC644717, CT45A1,
CT45A2, HS6ST2, MAGEC3, BTNL10P, SPANXD, TMX1, DSTYK, CSHL1, GH1, CD79B, CSH1, MAGEC1, FMR1, FMR1-AS1, LINC01353, INAVA, MIR508, GREM2, MIR514A3, MIR514B, MIR510, MIR509-2, MIR509-1, MIR514A1, MIR514A2,
MIR509-3, SOX3, PIGR, CACNA1S, MAGEC2, TRMT2A, FMOD, LOC100506790, ZNF449, SLITRK2, LOC729683, LIMD2, ETNK2, SMIM10L2A, RTL8A, ETDB, LOC100287728, SMIM10L2B, SMIM10, RTL8B, RTL8C, FCMR, CT55, SPANXN4, CHIT1,
KISS1, REN, PLAC1, ZIC3, ADGRG4, MIR450A1, MIR450A2, MIR424, MIR503, MIR450B, LINC00629, MIR542, MIR503HG, GOLT1A, PHF6, SLITRK4, HPRT1, ZNF75D, UBE2NL, SPANXN3, SPANXN2, RANBP1, LRRC3C, GPR101, SNORD61,
RBMX, LOC100128416, MDM4, GSDMA, ARHGEF6, TCAM1P, VGLL1, LINC00892, BRS3, CD40LG, MIR934, HTATSF1, LINC00628, CD34, GH2, NPAS3, CSH2, URB2, IL24, TAF5L, TMEM9, PSMC5, SMARCD2, FTSJ3, HHAT,
PPFIA4, MYOG, SLC26A9, ORMDL3, AFF2, SPANXA2, LOC645188, SPANXA2-OT1, SPANXA1, PIM3, RUMY1, MIR506, MIR513B, MIR513C, MIR507, MIR513A2, MIR513A1, LDOC1, PLEKHA6, PPP1R15B, SPANXC, CTSE, TMCC2, RHEX, A4GALT,
PROX1-AS1, SYT2, FCAMR, AVPR1B, CHRM3, SNORD1A, SNORD1B, SNHG16, ST6GALNAC2, PRPSAP1, TSNAX-DISC1, PROX1, SPANXB1, RNPEP, VMA21, ZDHHC8, NUAK2, G0S2, MYBPH, ADORA1, CHI3L1, STRADA, LINC00538, CAMK1G, CCDC175,
LINC00640, LOC100509303, QRICH2, EOLA1-DT, EOLA1, TMEM183A, MIR5586, UBALD2, SPOP, IDS, SNORD1C, PRCD, HSFX2, MAGEA9B, ELF3, SLC35B1, PGBD5, MIR5191, MTUS2, LOC100505650, DISC1, INTS7, DISC2, MIR320D2, CDR1,
LINC00632, GSDMB, PNCK, SLC6A8, BCAP31, CEP128, CCNQ, MTM1, DUSP9, C1orf74, MAMLD1, ABCB10, NUP133, TIMM17A, TLR5, DDX42, PTPN14, TMEM185A, MAGEA10, CYB5R1, LAMB3, MIR4260, IRF6, MAGEA5P, LOC100533997,
TRAF3IP3, PPP1R12B, EIF2D, PRR5-ARHGAP8, TMEM187, MIR3202-2, MIR3202-1, HCFC1, MIR718, NAA10, IRAK1, RENBP, AVPR2, ARHGAP4, ABCD1, PDZD4, L1CAM, PLXNB3, SSR4, IDH3G, SRPK3, C1orf116, IKBKE, KDM5B, C1orf115,
ZNF275, CD99L2, IGSF22, MTARC2, IL20, MIR2114, EOLA2-DT, HSFX1, MAGEA9, MAGEA8, EOLA2, CYGB, DTL, KAT7, FRY, IKBKE-AS1, PASD1, TAC4, FLJ45513, RPL21P28, DAPK2, MTMR1, SLC45A3, ATP2B3, MAGEA11,
PCAT6, MGAT4EP, KCNH1, LOC284581, HAUS7, BGN, LOC148709, GNPAT, SLC41A1, FAM117A, PM20D1, TMEM100, LOC728728, GABRA3, CETN2, NXPH3, SSTR1, PNMA3, PNMA6A, PNMA6B, ZFP92, TREX2, ELK4, LOC649201, NSDHL,
MAGEA1, UBE2T, MAPKAPK2, GPR50, MIR4330, KLHDC8A, ESRRG, HMGB3, CCDC47, RAB29, MAGEA3, LINC00260, SNORA77, NUCKS1, IGFN1, LOC388849, ADIPOR1, RD3, PSEN2, GARIN4, MIR3122, MIR5008, DIO2, MAGEA2, WNT9A,
SNAP47, SOX13, JMJD4, LOC100130093, MIR105-2, MIR105-1, MIR767, FSAF1, PCTP, CSAG1, GABRQ, MAGEA2B, MAGEA12, MAGEA6, CSAG3, DYRK3, LIPC, CENPF, MIR205HG, EXOC8, ZNF185, PNMA5, JKAMP, ABHD17AP3, ZNF672,
ZNF692, SUSD4, SPRTN, VASH2, NBEA, MIR205, LAX1, MTARC1, MIR1182, FAM89A, DIO2-AS1, WFIKKN2, IL10, GABRE, ACTA1, MAGEA4, MIR452, MIR224, PRRG3, CNGA2, FATE1, MIR3124, C1orf198, HSD11B1, COQ8A,
NENF, PRSS38, SH3BP5L, ATF3, TRIM67, FMN2, ZBED6, LOC100506354, IL19, KLHL12, ZC3H11A, GPR25, RPS6KC1, RABIF, TOB1-AS1, TOB1, METTL15, MARK1, SYT14, TTC13, PTCSC3, ATP2B4, ANGEL2, HLX, SIPA1L2,
CAPN9, LOC284933, AGT, ARV1, H3-3A, TMEM63A, STUM, EGLN1, ANKRD40CL, LUC7L3, LGR6, SLC60A1, LPGAT1, RCOR3, DLX3, NVL, DHCR7, LINC00303, NADSYN1, CLEC14A, LEMD1, LEMD1-AS1, TAFA5, CEP170, ACTN1,
CNIH4, SDCCAG8, YOD1, DLX4, LEFTY1, ARHGAP42, WDR26, MIR3664, LINC01347, MIR4742, LOC100288866, SHANK2-AS3, RAB4A, ITPKB, ITPKB-IT1, CCDC185, LINC00582, CCSAP, SNRPE, DRC8, ZPBP2, MIR320B2, LINC01599, TRAF5, CAPN2,
LOC149373, SPHAR, KRTAP5-7, NEUROD2, HLF, PPP1R1B, PACC1, LOC100506499, LINC00467, NEK2, LOC339902, LEFTY2, PYCR2, MTR, MIR135B, MAP10, HNRNPU, CAPN8, AKT3, SDE2, PGBD2, MIR1286, ARHGAP8, SLC30A1, AURKAP1,
PPP2R5A, LINC00896, PHB1, COX20, OR2L5, OR2L1P, OR2L13, IKZF3, COG2, CDC42BPA, ZNF847P, LOC284865, MIR4677, STARD3, PGAP3, TCAP, PNMT, ERBB2, MIR708, ZBTB18, SNRPD2P2, TSNAX, CAMSAP2, LOC728755, SNORA16B,
KCNJ16, ZNF678, MIR4535, LOC339529, PTRH2, CNIH3, MIR1537, KCNJ2-AS1, FAM86C1P, ZNF705EP, LOC440742, SRP54, MIR5579, GPR37L1, LOC284578, PRORP, SRP54-AS1, KCNJ2, LOC100130331, KCTD3, PTPN7, EFCAB6, EPHX1, ZP4, SHISAL1,
AKAP6, OR2T1, OR2L3, OR2L2, RAB3GAP2, MPPED1, NID1, LYST, GRB7, MIR4728, MIEN1, ARL8A, PTPRVP, TOM1L1, NGFR, IGBP1P1, PPP2R3C, NSL1, HHIPL2, FAM177A1, BAZ1A, OR2M1P, MED13, VMP1, CFL2,
KRTAP5-11, PSMA6, OR2T6, EFCAB6-AS1, PGR, OR2AT4, DEGS1, BROX, AIDA, FAM177B, DYNC2H1, MIR139, SULT4A1, OR2AK2, LINC01310, LRIG1, PLD5, LINC02817, MIR21, KRTAP5-8, KRTAP5-9, MIR3667, OR2G6, SHANK2, LYPD8,
OR2T5, KCNK2, RTP2, KRTAP5-10, ZNF670-ZNF695, RTL6, OR2T11, LOC90834, KIAA0930, OR2M5, CHRM3-AS2, MIR4428, INTS2, MIR664A, SNORA36B, MIA3, RBFOX2, OR14I1, ZNF695, PVALB, AHCTF1, LINC00898, PARVG, TMEM135, TST,
FAM74A4, SPATA31A7, LOC100506103, OR2T2, TBC1D22A, OR2T10, OR2T34, MIR4753, B3GALNT2, ARID4B, SAMM50, BRD1, MPST, OR2T3, LINC00207, CHKB-DT, CHKB, PHF21B, OR2T8, IFT27, BCHE, GGPS1, MIR570, MIR1249, GUCY2EP,
MIR570HG, TBCE, ATXN10, DCUN1D5, LBR, LOC100506929, CHKB-CPT1B, LARGE-AS1, SHANK3, CDK18, TCIRG1, ZNF669, LINC02897, DEUP1, PARVB, RBM34, DNAH14, OR6F1, NUP50-DT, LARGE1, CPT1B, CHKA, ENAH, CACNG2, ZNF670,
NCF4, NUP50, LPEQ6126, OR2L8, TBC1D22A-AS1, SYCE3, MIR3920, HDAC10, KLHDC7B, MCAT, FAM124A, TUBGCP6, MIR3201, FGF7P6, LOC100126582, FAM27D1, BIK, LOC339685, MAPK8IP2, FAM27E2, IARS2, FAM27C, FAM27E4, TUBD1, NCAPH2,
LMF2, MAPK12, SCO2, OR2T29, CIMIP4, PACSIN2, MIR215, MIR194-1, PNPLA3, FBXO28, NAGA, OR1C1, SST, PHETA2, SMDT1, NDUFA6, ZBED4, TOMM20, OR14A16, MIR378F, DESI2, TMPRSS6, LOC220729, MIR4762, BPNT1,
MAPK11, PNRC2, KMT5B, CCDC169, CDPF1, EPRS1, OR2M2, PNPLA5, TYMP, CIMAP1B, ARSA, TTLL1, NDUFA6-DT, MYH9, EIF3D, ZNF124, PLXNB2, LRRC32, TSPO, ADM2, MIOX, MIR4691, NDUFS8, ALDH3B1, LOC100506422,
EIF3L, MIR659, KCTD17, SNORA14B, RPL23AP82, RABL2B, ACR, MIR658, SBF1, EIF4E3, LL22NC01-81G9.3, FOXRED2, TAF1A-AS1, MIR3667HG, ANKRD54, BDH1, SPMIP3, GCSAML, C22orf46P, SEPTIN3, GNG4, LOC100506813, RAB40B, CSF2RB, TAF1A,
RPS6KB1, MIR4696, OR2W3, LINC01588, ALG12, TCF20, SYT1, TRIM58, LOC100129516, CATSPERE, IL2RB, WBP2NL, DENND6B, FOXP1-IT1, LINC01354, GALR3, MICALL1, KCNK1, SELENOO, TTLL12, LOC100506562, MOV10L1, SNU13, SOX2, UGT2B17,
ST13, MIR4766, MIR4764, UNC93B1, NFKBIA, MEI1, TRIOBP, CHRDL2, SLC25A17, MIR4427, SREBF2, OR2T35, TXN2, XPNPEP3, H1-0, SMIM45, SHISA8, CENPM, TNFRSF13C, MIR378I, RNFT1, TRABD, MIR33A, ENTHD1, RFPL2,
OR11L1, C22orf42, AP1B1P1, CCDC134, APBA2, GCAT, CYP2D6, DNAJB7, PPP6R2, OR13G1, SI, C22orf23, SLITRK3, POLR2F, LOC100506679, LINC01132, XRCC6, SOX10, SLC5A1, GUSBP11, ARFGAP3, OR2T27, PANX2, CYP2D7, SOX2-OT,
SIRAL2, POLD3, PDE2A, LPP-AS2, NOL12, LGALS1, GRAMD4, ADSS2, SLC5A4, OCA2, NACA2, FLJ42393, LINC01192, SRP9, CRELD2, MIR4534, MIR548AL, TBC1D3P2, LINC02961, PDXP, KCNE3, CHEK2, LGALS2, CDC42EP1, C1QTNF6,
RNU12, RBX1, PPARA, MMP13, CBY1, SLC30A10, DRG1, MIR1281, KREMEN1, OR2G3, SCUBE1, OR2G2, FAM227A, DESI1, SUN2, RFPL3, CERK, RFPL3S, MMP20, EP300, GOLGA6L7, GTPBP1, CARD10, LOC100130899, GGA1,
POLDIP3, SH3BP1, LOC339666, LINC01014, LOC100506737, ENTREP2, MMP12, MMP3, SMTN, LOC100287896, LIPT2, JOSD1, TOMM22, SNORD43, RPL3, SNORD83A, SNORD83B, SNORD139, APOL5, UPK3A, MFNG, CYB5R3, SSTR3, RIBC2, RTCB,
EIF4ENIF1, RNU6-28P, RRP7BP, LINC00929, MIR28, MMP27, MMP8, GRAP2, SACK1F, DEPDC5, DNAL4, INPP5J, RAC2, PRR14L, PISD, PDCD6IPP2, DMC1, YWHAH, CAPN3, FAN1, PDPK1, BAIAP2L2, WTAPP1, HERC2, OGFRP1,
LINGO2, ELFN2, MIR4797, MMP1, FBLN1, MIR3200, LIMK2, PIK3IP1, PATZ1, LOC100132202, RNU6-46P, RNF185, BPIFC, MIR1263, GNG2, LINC01521, MGC15705, MMP10, HERC2P9, MIR3199-1, MIR3199-2, VPS39, DPH6-DT, SMCO4, APOL6,
YWHAH-AS1, CSDC2, MGA, KDELR3, PMM1, FAM181B, MIR873, PICK1, SLC16A8, LOC100652925, SELENOM, MIR3164, CEMP1, MIR3178, FBXO7, CLTC, GOLGA8G, GOLGA8F, MIR4509-2, MIR4509-3, LOC645202, TTC28-AS1, SYNGR1, NSMCE3, NPTXR,
DUOX2, ATP6V0C, GOLGA8M, PITPNB, GANC, MAFF, ARMS2, SMC1B, LRRC19, DUSP18, IFT74, TMEM87A, CCNF, LOC100289656
